AADN04002392.1
Gallus gallus, miEAA, miRBase Chromosomes mature

microRNAs (2):
gga-miR-6566-3p, gga-miR-6566-5p
